# visual system development

Organism: Rattus norvegicus
Source: Gene Ontology annotations
Aspect: biological process
Further genes annotated only to more specific terms: 477
Evidence codes: ISO sequence orthology

The process whose specific outcome is the progression of the visual system over time, from its formation to the mature structure, including the eye, parts of the central nervous system (CNS) involved in processing of visual inputs, and connecting nerve pathways.

Genes annotated directly (1):
- P2ry12 (purinergic receptor P2Y12): involved in, ISO

Identifier: GO:0150063
Parent terms: is a sensory system development
Child terms with annotated genes: eye development (475); vertebrate eye-specific patterning (3)
